# ZYX

Organism: Homo sapiens
Source: miEAA, NPInter mature

microRNAs (32):
hsa-miR-1231, hsa-miR-134-5p, hsa-miR-15a-3p, hsa-miR-15b-3p, hsa-miR-15b-5p, hsa-miR-16-1-3p, hsa-miR-184, hsa-miR-1908-5p, hsa-miR-1914-3p, hsa-miR-193b-3p, hsa-miR-195-3p, hsa-miR-221-3p, hsa-miR-3127-5p, hsa-miR-3170, hsa-miR-324-3p, hsa-miR-370-3p, hsa-miR-423-5p, hsa-miR-424-3p, hsa-miR-424-5p, hsa-miR-4458, hsa-miR-485-3p, hsa-miR-490-3p, hsa-miR-497-3p, hsa-miR-503-3p, hsa-miR-541-3p,
hsa-miR-591, hsa-miR-612, hsa-miR-654-3p, hsa-miR-663a, hsa-miR-6884-5p, hsa-miR-7-2-3p, hsa-miR-92a-2-5p
